microRNA set: myelin maintenance (GO:0043217)
Species: Homo sapiens
Database: miEAA, GO Annotations indirect mature

microRNAs (133):
hsa-miR-204-5p, hsa-miR-622, hsa-miR-146a-3p, hsa-miR-1257, hsa-miR-5094, hsa-miR-1297, hsa-miR-8083, hsa-miR-302e, hsa-miR-302a-3p, hsa-miR-4662a-3p, hsa-miR-6821-3p, hsa-miR-3170, hsa-miR-302d-3p, hsa-miR-372-3p, hsa-miR-126-3p, hsa-miR-551b-5p, hsa-miR-4684-5p, hsa-miR-411-5p, hsa-let-7b-5p, hsa-miR-6813-3p, hsa-miR-301a-3p, hsa-miR-6890-5p, hsa-miR-6848-3p, hsa-miR-106b-5p, hsa-miR-605-5p,
hsa-miR-4699-3p, hsa-miR-5697, hsa-miR-4524b-3p, hsa-miR-155-5p, hsa-miR-520g-3p, hsa-miR-548c-3p, hsa-let-7a-5p, hsa-miR-93-5p, hsa-miR-1208, hsa-miR-139-5p, hsa-miR-454-3p, hsa-miR-627-3p, hsa-miR-301b-3p, hsa-miR-96-5p, hsa-miR-576-5p, hsa-miR-340-5p, hsa-miR-142-5p, hsa-miR-3675-3p, hsa-miR-4267, hsa-miR-150-5p, hsa-miR-4275, hsa-miR-6832-5p, hsa-miR-7161-5p, hsa-miR-1305, hsa-miR-373-3p,
hsa-miR-92a-3p, hsa-miR-130b-3p, hsa-miR-519d-3p, hsa-miR-186-3p, hsa-miR-3074-5p, hsa-miR-5590-3p, hsa-miR-193b-5p, hsa-miR-520a-3p, hsa-miR-26a-5p, hsa-miR-15b-3p, hsa-miR-3934-5p, hsa-miR-520e-3p, hsa-miR-5586-5p, hsa-miR-378a-5p, hsa-miR-133b, hsa-miR-526b-3p, hsa-miR-20a-5p, hsa-miR-106a-5p, hsa-miR-146a-5p, hsa-miR-4757-5p, hsa-miR-3666, hsa-miR-302c-3p, hsa-miR-6744-3p, hsa-miR-130a-3p, hsa-miR-4435,
hsa-miR-3187-3p, hsa-miR-224-5p, hsa-miR-302b-3p, hsa-miR-4724-5p, hsa-miR-588, hsa-miR-4755-3p, hsa-miR-3663-5p, hsa-miR-5003-3p, hsa-miR-640, hsa-miR-6727-3p, hsa-miR-3117-3p, hsa-miR-9-3p, hsa-miR-5190, hsa-miR-4276, hsa-miR-663a, hsa-miR-212-5p, hsa-miR-877-3p, hsa-miR-4295, hsa-miR-20b-5p, hsa-miR-335-5p, hsa-miR-520d-3p, hsa-miR-192-5p, hsa-miR-19b-3p, hsa-miR-223-3p, hsa-miR-4671-3p,
hsa-miR-498-5p, hsa-miR-3606-5p, hsa-miR-4722-3p, hsa-miR-125a-3p, hsa-miR-6778-3p, hsa-miR-520b-3p, hsa-miR-17-5p, hsa-miR-494-5p, hsa-miR-4759, hsa-miR-764, hsa-miR-6747-3p, hsa-miR-548s, hsa-miR-34a-5p, hsa-miR-190a-3p, hsa-miR-520h, hsa-miR-1224-3p, hsa-miR-4263, hsa-miR-6878-3p, hsa-miR-26b-5p, hsa-miR-548u, hsa-miR-3169, hsa-miR-215-5p, hsa-miR-23a-3p, hsa-miR-4701-5p, hsa-miR-6855-5p,
hsa-miR-9-5p, hsa-miR-494-3p, hsa-miR-615-3p, hsa-miR-6790-3p, hsa-miR-6843-3p, hsa-miR-5187-3p, hsa-miR-520c-3p, hsa-miR-4465
